Organism: Macaca mulatta
Source: Gene Ontology annotations
Aspect: molecular function
Evidence codes: IBA biological aspect of ancestor; IEA electronic annotation

Genes annotated directly (4):
- NELL1 (neural EGFL like 1): enables, IBA
- NELL2 (neural EGFL like 2): enables, IBA
- ITGAV (integrin subunit alpha V): contributes to, IEA
- CAVIN2 (caveolae associated protein 2): enables, IBA

Genes annotated directly: enables, IEA (22):
- TOP2A (DNA topoisomerase II alpha)
- PKP2 (plakophilin 2)
- PRKD2
- CCDC88A (coiled-coil domain containing 88A)
- DSP (desmoplakin)
- MARCKS
- DACT1 (dishevelled binding antagonist of beta catenin 1)
- PKN1
- HDAC7 (histone deacetylase 7)
- ITGB3 (integrin subunit beta 3)
- ABL1
- ADCY4 (adenylate cyclase 4)
- HDAC5 (histone deacetylase 5)
- PLEK (pleckstrin)
- LDB3 (LIM domain binding 3)
- TLR9 (toll like receptor 9)
- HSPB1 (heat shock protein family B (small) member 1)
- ADCY6 (adenylate cyclase 6)
- HDAC9 (histone deacetylase 9)
- TIRAP (TIR domain containing adaptor protein)
- DACT3 (dishevelled binding antagonist of beta catenin 3)
- PRKCB

Genes annotated directly: enables, IBA; IEA (4):
CAVIN3 RACK1 SQSTM1 YWHAG

GO term: protein kinase C binding
Binding to protein kinase C.
Identifier: GO:0005080
Synonyms: PKC alpha binding; PKC binding; PKC delta binding; PKC eta binding
Parent terms: is a protein kinase binding
